Organism: Mus musculus
Source: miEAA, miRPathDB WikiPathways mature

microRNAs (2):
- mmu-miR-878-3p
- mmu-miR-935

microRNA set: Oxidative phosphorylation
